Organism: Xenopus tropicalis
Source: Gene Ontology annotations
Aspect: biological process
Evidence codes: IBA biological aspect of ancestor

Genes annotated directly (2):
- kcnh2 (potassium channel, voltage gated eag related subfamily H, member 2): involved in, IBA
- kcnh6 (potassium channel, voltage gated eag related subfamily H, member 6): involved in, IBA

GO term: membrane repolarization during cardiac muscle cell action potential
The process in which ions are transported across a membrane such that the cardiac muscle cell plasma membrane potential changes in the direction from the positive membrane potential at the peak of the action potential towards the negative resting potential.
Identifier: GO:0086013
Parent terms: is a membrane repolarization during action potential; is a cardiac muscle cell membrane repolarization; part of cardiac muscle cell action potential
